Organism: Homo sapiens
Source: Harmonizome dataset CCLE Cell Line Gene Mutation Profiles
Set type: cell line
Association: gene-cell line associations by mutation of gene in cell line
Measurement: gene mutation by hybrid capture sequencing

Genes (80):
- ROBO2 (roundabout guidance receptor 2)
- TAF1 (TATA-box binding protein associated factor 1)
- ALPK2 (alpha kinase 2)
- RECQL4 (RecQ like helicase 4)
- RAD21 (RAD21 cohesin complex component)
- GRIA3 (glutamate ionotropic receptor AMPA type subunit 3)
- ITPR2 (inositol 1,4,5-trisphosphate receptor type 2)
- CCNB1 (cyclin B1)
- SS18 (SS18 subunit of BAF chromatin remodeling complex)
- PTPRT (protein tyrosine phosphatase receptor type T)
- ADAM28 (ADAM metallopeptidase domain 28)
- EPHA6 (EPH receptor A6)
- CEP43 (centrosomal protein 43)
- ALS2 (alsin Rho guanine nucleotide exchange factor ALS2)
- TTL (tubulin tyrosine ligase)
- BIRC6 (baculoviral IAP repeat containing 6)
- GLG1 (golgi glycoprotein 1)
- STK31 (serine/threonine kinase 31)
- TNRC6B (trinucleotide repeat containing adaptor 6B)
- SCYL1 (SCY1 like pseudokinase 1)
- PAX3 (paired box 3)
- STK25 (serine/threonine kinase 25)
- NCOA3 (nuclear receptor coactivator 3)
- MASTL (microtubule associated serine/threonine kinase like)
- MAP3K14 (mitogen-activated protein kinase kinase kinase 14)
- NEK3 (NIMA related kinase 3)
- MAML3 (mastermind like transcriptional coactivator 3)
- CACNB2 (calcium voltage-gated channel auxiliary subunit beta 2)
- COQ8A (coenzyme Q8A)
- ZNF423 (zinc finger protein 423)
- BMP4 (bone morphogenetic protein 4)
- HNF1A (HNF1 homeobox A)
- TNK2 (tyrosine kinase non receptor 2)
- ATR (ATR checkpoint kinase)
- MAPKAPK3 (MAPK activated protein kinase 3)
- PRKDC (protein kinase, DNA-activated, catalytic subunit)
- TNN (tenascin N)
- NPR1 (natriuretic peptide receptor 1)
- TP53 (tumor protein p53)
- STK33 (serine/threonine kinase 33)
- PAK5 (p21 (RAC1) activated kinase 5)
- KLK7 (kallikrein related peptidase 7)
- EP300 (EP300 lysine acetyltransferase)
- FN1 (fibronectin 1)
- CLTCL1 (clathrin heavy chain like 1)
- FLI1 (Fli-1 proto-oncogene, ETS transcription factor)
- TMEM123 (transmembrane protein 123)
- FBN2 (fibrillin 2)
- RIOK3 (RIO kinase 3)
- TLK1 (tousled like kinase 1)
- DDR2 (discoidin domain receptor tyrosine kinase 2)
- KMT2C (lysine methyltransferase 2C)
- CDK1 (cyclin dependent kinase 1)
- ADAM17 (ADAM metallopeptidase domain 17)
- FGFR3 (fibroblast growth factor receptor 3)
- TTN (titin)
- BCL11A (BCL11 transcription factor A)
- MAP2K1 (mitogen-activated protein kinase kinase 1)
- ABL2 (ABL proto-oncogene 2, non-receptor tyrosine kinase)
- MAP3K11 (mitogen-activated protein kinase kinase kinase 11)
- CSF1R (colony stimulating factor 1 receptor)
- RB1 (RB transcriptional corepressor 1)
- EPHA5 (EPH receptor A5)
- UNC13C (unc-13 homolog C)
- HIF1A (hypoxia inducible factor 1 subunit alpha)
- PIK3C2G (phosphatidylinositol-4-phosphate 3-kinase catalytic subunit type 2 gamma)
- ILK (integrin linked kinase)
- CDK10 (cyclin dependent kinase 10)
- LCP1 (lymphocyte cytosolic protein 1)
- DLL1 (delta like canonical Notch ligand 1)
- EIF2AK2 (eukaryotic translation initiation factor 2 alpha kinase 2)
- MAP3K1 (mitogen-activated protein kinase kinase kinase 1)
- NSD3 (nuclear receptor binding SET domain protein 3)
- TMPO (thymopoietin)
- KLF6 (KLF transcription factor 6)
- NR1H2 (nuclear receptor subfamily 1 group H member 2)
- AKAP12 (A-kinase anchoring protein 12)
- MCM3AP-AS1 (MCM3AP antisense RNA 1)
- VEGFC (vascular endothelial growth factor C)
- NCAM1 (neural cell adhesion molecule 1)

Gene set: NCIH2228
disease: adenocarcinoma; non-small cell lung cancer (Cell Line Ontology, CLO_0008067)
